# proline transmembrane transport

Organism: Canis lupus familiaris
Source: Gene Ontology annotations
Aspect: biological process
Evidence codes: IBA biological aspect of ancestor; IEA electronic annotation

The directed movement of proline, pyrrolidine-2-carboxylic acid, across a membrane by means of some agent such as a transporter or pore.

Genes annotated directly (1):
- SLC36A2 (solute carrier family 36 member 2): involved in, IBA; IEA

Genes annotated directly: involved in, IEA (5):
SLC1A4, SLC36A1, SLC6A7, SLC7A8, SLC36A4

Further genes annotated to more specific terms (1):
SLC6A20

Identifier: GO:0035524
Synonyms: proline membrane transport
Parent terms: is a amino acid transmembrane transport; is a nitrogen compound transport; is a carboxylic acid transmembrane transport
Child terms with annotated genes: L-proline transmembrane transport (1); proline import across plasma membrane (1)
